Epidermolysis Bullosa Simplex 3, Localized or Generalized Intermediate, with BP230 Deficiency
Rattus norvegicus, Rat Genome Database disease ontology annotations

Identifier: DOID:9001248
Synonyms: EBS3
Parent terms: is a epidermolysis bullosa simplex
Evidence codes: ISO sequence orthology

Genes annotated directly (1):
- Dst (dystonin): ISO from OMIM; ISO from ClinVar PMID:16199547
